Organism: Homo sapiens
Source: Enrichr library CellMarker Augmented 2021
Set type: marker genes of a cell type
Resource: http://biocc.hrbmu.edu.cn/CellMarker/

Genes (97):
AADAT ACLY AMH APLP1 ARHGAP39 ASIC1 C1QL1 C1QL4 CACNG4 CAMK2N2 CBARP CBX2 CCDC74B CCDC87 CCT2 CCT3 CD276 CDC25A CDH24 CDK16 CDR2L CERS1 CHRNA3 CHRNA5 CITED1
CTXN1 DLX2 DNAAF3 EEF1A2 EFNA2 EFNB3 EI24 ENAH FAM131C FAM171A2 FAM222A FJX1 FOXO6 GBX2 GNAS GPRIN1 GTF2IRD1 HDAC2 HMGB3 HS6ST2 INPP5J ISL1 JPH1 KDM4D KIAA1549
KPNA2 LAPTM4B LMO1 LRRC73 LYPD6 MANEAL MATCAP2 MDK MEX3A MIP MNX1 MPP2 NKAIN1 NKX6-1 NME1 NT5DC2 ONECUT2 P3H4 PAICS PCGF2 PFN2 PIERCE1 PRDM12 PRPH PTPRF
RAC3 RCOR2 SAMD11 SEZ6L2 SPTBN2 TEAD4 TENM3 THAP10 TMEM132A TMEM198 TMSB15A TRIP13 TUBB3 TUBG1 UBE2T ULBP3 VGF VPS37D WASF1 YWHAE ZNF664 ZNF887P

Gene list: Bipolar cell:Retina
